Organism: Homo sapiens
Source: miEAA, NPInter mature

microRNAs (1):
hsa-miR-345-5p

microRNA set: ZNF667
